heparin proteoglycan biosynthetic process
Xenopus laevis, Gene Ontology annotations

The chemical reactions and pathways resulting in the formation of heparin proteoglycans, which consist of a core protein linked to a heparin glycosaminoglycan. The heparin chain is composed of the repeating disaccharide unit beta-(1,4)-N-acetyl-D-glucosamine-alpha-(1,4)-hexuronic acid, the former being either sulfated or deacetylated on its amino group as well as sulfated on one of its hydroxyl groups, and the latter being a mixture of sulfated and nonsulfated D-glucuronic and L-iduronic acids. Heparin is similar to heparan sulfate but it contains more N-sulfate and O-sulfate groups. Heparin chains are covalently linked to serine/threonine residues (O-linked) of the core protein via a tetrasaccharide linker sequence (xylose-galactose-galactose-glucuronate).

Identifier: GO:0030210
Synonyms: heparin anabolism; heparin biosynthesis; heparin formation; heparin synthesis
Parent terms: is a heparin proteoglycan metabolic process; is a protein O-linked glycosylation via xylose
Aspect: biological process
Evidence codes: IEA electronic annotation

Genes annotated directly: acts upstream of or within, IEA (6):
glce.L, ndst4.S, ndst1.L, glce.S, ndst2.L, ndst1.S
